Transcription factor: HOXA1 (homeobox A1)
Species: Homo sapiens
Database: ChEA3 tissue library, liver
Content: genes co-expressed with the factor in samples of this tissue

Co-expressed genes (300):
RPSAP41, RP11-723O4.3, RCN1, AC243587.1, HMGN2P5, PPP1R2, GPN1, RAB40A, PARG, PRIM2, SMURF2P1, SVIL2P, STRIP1, ALX3, RP11-98L12.2, PTCHD3P1, RP11-55J15.2, C1QTNF9B, RP11-266K4.1, PGA5, DFFBP1, LA16C-306E5.2, RP11-58C22.1, RP11-848P1.9, ZNF705A,
AC092835.2, LINC03124, PCBP2P1, MIPEPP3, RIOX1, RP11-307N16.6, ZNF705EP, AC213203.1, AC023908.1, ATE1OSP, RP11-1221G12.2, GS1-259H13.13, SUGT1P1, PCBP2, RP11-10K17.3, FAM25BP, CTD-2666L21.1, VPS11, CTD-2313N18.7, BMS1, AC007228.8, RP11-27I1.4, SCAMP1, BMS1P7, RP4-614O4.11,
OR2C3, DEFB109D, MED27, H3P4, RP11-727A23.1, AC092798.2, DEFB109B, FADS2B, RP11-104G3.2, RP11-23J9.7, WASHC2FP, PSMB3P2, RP11-322E11.6, CCL27, UBE2L2, AC005779.2, OR5BK1P, AC018735.1, CH17-478G19.2, RP11-611O2.3, BRD3OS, OR6M3P, RP11-25H11.1, ENPP7P4, SLC30A5,
RP11-84A14.6, DUXAP8, PFN1P6, RP11-467J12.4, ANTXRLP1, AC010642.2, XX-FW81066F1.2, BP-2171C21.2, HSFY2, OOSP1, FAM25A, RP11-123K3.4, CTD-2285G11.1, AC018804.6, TRIM26BP, RP11-206L10.8, RP11-343C2.7, CDRT15P1, RP11-382B18.5, C5orf67, RP11-23J9.6, ST13P5, CSNK1G1, HCG22, FOXD3,
AC025263.3, GLUD1P6, PGBD4P3, ULK4P2, RP11-343C2.9, HSD3BP5, YTHDF3, RP11-478C6.2, TEX12, RP11-403I13.4, RP11-885B4.2, OR5AK2, MUC22, FBP2, MRPS31P4, AP002884.2, RPS21P4, ST3GAL1P1, RP11-407P15.1, CTD-2547E10.6, IDI2, RP4-777O23.3, RPL23AP51, ZNRF2P2, BMS1P4,
RP11-403I13.9, RP11-369J21.13, CCDC150P1, OR6U2P, BMS1P21, CEP164P1, RP11-262H14.11, SPINK7, GLUD1P3, OR52V1P, RP3-465N24.5, AC007389.1, FXYD6-FXYD2, HNRNPCP2, TSSK1B, SCGB1A1, FAM91A3P, ZFP90, C3orf80, NBPF5P, OR5BT1P, VN1R34P, PFN1P3, RP11-1036E20.7, BEND3P1,
CLCA4, RP11-672F9.1, SPTLC1P1, RP11-508N22.9, PARGP1, CTC-312O10.2, ERICH6, PSPC1P1, RP11-303G3.6, LMAN1L, RP11-236F9.2, NUP210P3, CCDC179, RP13-210D15.4, ESRRAP2, CLDN34, H3-7, AC000095.12, ANKRD7, FGF10, API5P2, EEF1DP2, RP11-697N18.3, AC144568.4, RP11-15B24.3,
INHCAP, LRRC77P, RP11-141C7.5, CIBAR1P1, SAA2-SAA4, CCPG1, RP11-360D2.1, FAM238A, FAM91A1, RP5-937E21.8, AL365273.1, GPR79P, GCSHP3, LINC00674, RP11-157L3.6, SEC22B, RPL13P6, RP11-6B6.3, RPL13AP25, MRPL35P3, CALML3, MGAT2, CRNN, AC005255.3, LRRC74BNL,
AC093724.2, HNRNPA1P7, HMGN2P38, RP11-475I24.9, ZNF512, COX7BP2, DYNLRB2, AC010547.9, ENPP7P1, ASB15, RP11-100G15.12, SLC39A12, CTD-2207L17.1, ZP3RP, NUS1P2, BEND3P3, LIAT1, PPP1R2P2, HAPSTR1, RP11-342A23.1, BMS1P3, RP11-741G21.1, CTB-20D2.1, RP11-212P7.1, RP11-553K23.2,
MED28P7, RP11-605P22.1, CFAP99, ADRB3, MLEC, RP11-128B16.5, CLCP1, RP11-453E17.3, OR10J7P, RP3-369A17.2, RP11-73B2.6, NLRP3P1, TSTD3P, IMPA1P1, SIGLEC22P, RP11-69H7.2, RP11-505K9.4, FAM238B, IFITM4P, RSU1P3, RNF2P1, OR2A1, PDE4DIPP4, OR6E1P, CD99P1,
RP11-795F19.5, OFD1P6Y, SRP54-AS1, HMGN2P27, RP11-77K12.5, RP11-214K3.25, RPL23AP57, TMEM200C, KRT78, PDZK1P1, RP11-10G12.2, SPDYE12, RP11-643G16.4, HMGB3P20, RP11-402G3.3, WASHC2EP, PDXDC1, DCP1A, GJA9, CPLX3, RPL13AP7, RP11-248C1.3, RBBP4P2, RPL23AP34, TPTE2P5,
AC073135.8, CICP6, HNRNPA1P62, NCOR1P1, TRGV1, PFN1P4, GAPDHS, LRTM3, AC093642.5, GNRHR, MT1CP, RP11-345F18.1, GOLGA8M, TSSK2, RP11-96L14.7, RP11-456N14.6, CTB-161M19.2, RP11-574E24.3, RP11-346J10.2, RP11-204M4.2, ULK4P1, DPPA2P3, RP11-213G2.1, CSNK2A3, ADAM20P1
